# protein-RNA sequence-specific adaptor activity

Organism: Bos taurus
Source: Gene Ontology annotations
Aspect: molecular function
Evidence codes: IBA biological aspect of ancestor; IEA electronic annotation; ISS sequence or structural similarity

A protein adaptor activity characterized by the capacity to selectively recognize and interact with RNA molecules in a sequence-specific manner. Entities possessing this activity typically exhibit discerning binding preferences for specific nucleotide sequences within RNA molecules, enabling the identification and engagement of distinct RNA motifs or structural elements. This function is integral to various biological processes, including RNA processing, transport, and regulatory mechanisms, contributing to the specificity and precision of cellular RNA-related activities.

Genes annotated directly (5):
- RC3H2 (ring finger and CCCH-type domains 2): enables, IEA
- ZFP36 (ZFP36 ring finger protein): enables, IEA; IBA
- SRSF3 (serine and arginine rich splicing factor 3): enables, ISS
- RC3H1 (ring finger and CCCH-type domains 1): enables, IEA
- ZFP36L2 (ZFP36 ring finger protein like 2): enables, IBA

Identifier: GO:0160134
Parent terms: is a protein-RNA adaptor activity
